organelle membrane fusion (GO:0090174)
Caenorhabditis elegans, WormEnrichr library Coexpression Predicted GO Biological Process 2018

Set type: genes predicted for the term from their co-expression with genes already linked to it

Genes (200):
mod-5, klu-2, gpa-7, npr-16, lgc-39, ptl-1, rab-37, lite-1, sod-4, unc-41, flp-20, K09E9.4, F54C9.7, tom-1, acy-2, cpx-1, clip-1, acr-19, ubc-17, ckr-2, dop-2, pde-4, sbt-1, nlp-1, cwp-5,
ckk-1, unc-2, nhr-6, pde-3, flp-12, gpa-2, dop-1, C01C4.3, sro-1, glc-3, lgc-46, unc-80, daf-38, gnrr-4, ida-1, flp-11, rbf-1, jun-1, lgc-58, F10E7.9, jnk-1, npr-17, cdka-1, unc-7, ser-7,
npr-4, gpcp-1, unc-25, K03A1.4, nca-2, lgc-56, lgc-10, mgl-3, cab-1, ser-4, pdfr-1, ser-2, snt-4, tig-2, F55C10.5, flp-22, gpc-1, trp-1, snt-7, olrn-1, nac-3, sulp-1, snt-3, flp-7, twk-17,
cha-1, irk-1, flp-16, kvs-1, unc-9, cpna-5, unc-13, flp-9, lgc-57, rimb-1, eat-4, unc-43, lgc-37, flp-1, gar-1, unc-10, twk-29, ceh-24, aat-5, lgc-41, cdkl-1, capa-1, kin-1, kcnl-2, egl-3,
glc-4, daf-37, gbb-2, tbc-8, lgc-30, glr-5, flp-3, nlp-7, mec-2, flp-18, mps-1, odr-2, sng-1, qui-1, mod-1, gpa-14, unc-47, cpna-4, rgs-3, twk-43, M03C11.1, npr-26, madd-4, lron-14, tyra-2,
sol-1, egl-21, gpa-3, unc-18, ins-1, cka-2, gcy-15, gar-3, egl-23, amt-3, dop-5, tbc-16, lgc-38, avr-14, snn-1, unc-79, twk-7, egl-47, pde-1, abts-3, gbb-1, tyra-3, npr-3, cho-1, casy-1,
odr-10, sad-1, ins-18, flp-21, acc-4, amt-2, cal-8, syd-1, unc-58, gar-2, trk-1, rab-3, dop-6, cmk-1, dop-3, lgc-55, rga-6, snt-1, ccb-1, unc-103, ubc-21, npr-18, cal-2, tag-180, scd-2,
marc-5, glr-3, cal-4, snt-5, dat-1, klu-1, ncx-4, nlp-14, F21D12.3, aex-6, npr-27, lgc-50, sta-1, unc-77, cat-1, odr-3, mec-9, F43C9.2, trp-2, E02A10.3, unc-17, ins-17, nhr-277, egl-36, npr-1
